Transcription factor: KLF4 (KLF transcription factor 4)
Species: Homo sapiens
Database: ChEA3 tissue library, upper GI
Content: genes co-expressed with the factor in samples of this tissue

Co-expressed genes (300):
FOS EGR1 FOSB TSPYL2 MYLIP IRF1 PRX DUSP1 IL17B IER2 HERPUD1 RP11-428G5.7 NFKBIZ C11orf96 FTH1P3 SIK1 COLGALT2 JUNB ZNF724 DNAJB1 RP3-340B19.2 JUND CD55 IFRD1 IL17RD
RP11-261C10.7 MVB12A RP11-757C15.4 GGCX TNFAIP6 ZFP36 CCN2 GAS1 PPP1R15A MYO3B NRIP3 ATAD2B DNAJB4 DNAJA1 GADD45B NOL8 HSPA1A RPUSD2 PYDC1 SNAI1 TENT5A LRRC7 ENPP7P10 RPS15A SERTAD1
FAN1 TBCCD1 INTS6 DDX10P1 GLA ELOCP33 AC105402.3 SIRAL2 TMEM176B NPW ATF3 PRSS50 KRT8P51 CDKN2AIP RPL21P44 H2BC8 PGGT1B FCGR3B MSX2 IGHVII-44-3 CBX4 PLBD1 CNGA3 RPSAP73 RAB6C-AS1
RP11-589M4.4 CAPN6 H2AC6 KLF2 EIF1 RP11-112N19.2 ACSBG2 DNAJC25-GNG10 MTND1P5 TWIST2 HSPA1B SRSF7 ZNF559-ZNF177 ACOX3 ZNF99 CALN1 OR7E121P RP11-161H23.8 RPL23AP41 ANKRD13D IER5 MCEMP1 TULP2 SEMA6C EMC1
C12orf71 CLMN WFIKKN1 IFI6 QRICH1 MIA2 BEND6 DLK1 SCFD1 HSPE1 AP000866.1 PDE8B PBX1 RP11-613F7.1 ADAMTSL5 POLR1D RPL7P18 CCL15-CCL14 CLEC11A RP11-166O4.4 GAB3 RP4-595K12.2 PHF10 HSD17B7P2 CYP27C1
RPL3P8 STAT4 CREB3L1 FGF16 ID1 RPL18P13 HNRNPCP4 RP11-313E4.1 SPIN2A SELENOK RP11-775L16.1 NPIPB3 RPSAP10 PLK5 COL24A1 LOXL1 FCGR1BP TOB1 PHF21A ABCG5 RPL31P47 RP1-81D8.4 NR4A2 COL9A1 CARM1LP
STX10 EGR2 TMEM51 RP11-188I24.1 SDR42E2 RPP21 SF3B5 COA3 CELP PBOV1 BMP1 PI4KAP1 STX8 RP11-771F20.1 RPS27 EFNB3 RP11-234B24.5 SNRPGP13 KLRC2 SAP25 SPAM1 RP11-391L3.5 RP11-572P18.2 HCAR1 NDUFB8P2
CTC-209L16.1 HOXA6 DAGLB LRCH2 RP11-160C18.5 CTC-559E9.2 AC013399.3 CYP1B1 RP11-629B11.4 FUT6 RP11-390F4.2 RP5-824H1.1 G0S2 FMOD CTD-2552B11.3 COL1A1 XPNPEP3 SNRPFP2 PHB1P18 SUMO1P4 UBA52P7 CCDC142 FBXO5 GPC3 BTG1
RP11-477G18.1 GPANK1 BOLA2P3 SLC25A42 RP11-558O12.1 ATF2 AC074121.4 WASHC1 RP11-25H11.1 TMEM213 PTMAP8 RPL12P12 RP11-350G8.4 MAP3K4 SRGAP2D LEO1 PLEKHA5 RP11-209A2.1 NPPC MTND5P32 MAN1C1 RP11-299L17.1 RPL21P75 RPL39 VN1R34P
MAEL RP11-331F4.1 PGLYRP1 STARD5 METTL21C SIL1 OMG PRR5-ARHGAP8 RP3-423B22.5 NR4A1 FRMD8P1 CCN1 MXRA5 AC108448.2 SEC24A RPL34 RP11-365O16.5 RPL23AP28 PPIAP2 RGS20 PTGFR MED6P1 RP11-58H15.3 PUS3 RP11-95P9.1
C10orf71 RP11-452N17.1 RP11-220H4.2 HDAC6 OR6K1P DNM1P31 PDE4C C12orf60 ALDH6A1 OPRPN RPL21P10 IGKV1OR1-1 ZNF391 PXDN NAAA AC002984.2 PIN1P1 NCMAP ZNF449 KRT18P52 SKAP2 OR7E129P RFX6 TMA16 HMGB1P11
NDUFAF2 RP11-795H16.2 R3HDML SPINK8 NFKBIA RP11-138H8.4 UGT3A1 FREM1 RP11-486A14.1 PLPPR1 TRIM38 HS3ST5 METTL26 RP11-45P15.2 RPL22L1 CASTOR1 SNRPD2P1 BMP4 CCNP TTLL8 MFAP4 GFM2 IL20 CDH10 RP13-228J13.8
